Disease: XFE progeroid syndrome
Species: Xenopus tropicalis
Database: Alliance of Genome Resources disease annotations
Description: A progeroid syndrome that is characterized by aged bird-like facies, lack of subcutaneous fat, dwarfism, cachexia and microcephaly and that has material basis in homozygous mutation in the ERCC4 gene on chromosome 16p13.
Identifier: DOID:0060590
Synonyms: XFEPS; XPF-ERCC1 Progeroid Syndrome
Parent terms: is a xeroderma pigmentosum; is a autosomal recessive disease; is a progeroid syndrome; is a Cockayne syndrome
Evidence codes: IEA electronic annotation

Associated genes (2):
- ercc1 (excision repair cross-complementation group 1): implicated via orthology, IEA based on Ercc1 (Mmu)
- ercc4 (excision repair cross-complementation group 4): implicated via orthology, IEA based on ERCC4 (Hsa)
